Disease: glucose metabolism disease
Species: Homo sapiens
Database: Rat Genome Database disease ontology annotations
Description: A carbohydrate metabolic disorder that is characterized by blood glucose levels which cannot be maintained within the normal range.
Identifier: DOID:4194
Synonyms: disorder of glucose metabolism; glucose metabolic disorder; glucose metabolic disorders; glucose metabolism disorder; glucose metabolism disorders
Parent terms: is a carbohydrate metabolic disorder
Child terms with annotated genes: triosephosphate isomerase deficiency (1); glucose transporter type 1 deficiency syndrome (2); Fanconi-Bickel syndrome (2); glucose-galactose malabsorption (1); phosphoglycerate kinase 1 deficiency (1); prediabetes syndrome (18); hyperinsulinism (363); hyperglycemia (148); Hypoinsulinemia (1); Glycosuria (11); Microcephaly, Short Stature, and Impaired Glucose Metabolism (2); diabetes mellitus (1434); hypoglycemia (149)
Further genes annotated only to more specific terms: 1659
Evidence codes: EXP inferred from experiment; ISO sequence orthology; ISS sequence or structural similarity

Genes annotated directly (3):
- KCNH6 (potassium voltage-gated channel subfamily H member 6): ISS from MouseDO
- NR3C1 (nuclear receptor subfamily 3 group C member 1): EXP from CTD PMID:29802709
- RANBP2 (RAN binding protein 2): ISO PMID:17069463
